Relations of Saccharomyces cerevisiae LRE1 in curated interaction databases, through Pathway Commons

LRE1 interacts with ART5 (IntAct) [PMID 17559233]; ATG13 (IntAct) [PMID 17559233]; CCR4 (BioGRID) [PMID 29158339]; CCT4 (IntAct) [PMID 19536198]; CDC25 (IntAct) [PMID 17559233]; CDH1 (IntAct) [PMID 17559233]; HLR1 (IntAct) [PMID 17559233]; LSP1 (IntAct) [PMID 17559233]; MAF1 (IntAct) [PMID 17559233]; MCM10 (IntAct) [PMID 17559233]; MHP1 (IntAct) [PMID 17559233]; MKS1 (IntAct) [PMID 17559233]; MOB2 (BioGRID) [PMID 23954433]; NPR1 (IntAct) [PMID 17559233]; PEF1 (IntAct) [PMID 17559233]; PTK1 (IntAct) [PMID 17559233]; PTK2 (IntAct) [PMID 17559233]; RAI1 (IntAct) [PMID 17559233]; RBL2 (IntAct) [PMID 17559233]; RCN2 (IntAct) [PMID 17559233]; ROD1 (IntAct) [PMID 17559233]; RPS3 (IntAct) [PMID 17559233]; SAP1 (IntAct) [PMID 17559233]; SLX4 (IntAct) [PMID 17559233]; SND1 (IntAct) [PMID 17559233].
LRE1 interacts with SNT1 (IntAct) [PMID 17559233]; SSA1 (IntAct) [PMID 17559233, 19536198]; SSA2 (IntAct) [PMID 17559233]; SYT1 (IntAct) [PMID 17559233]; UTP6 (IntAct) [PMID 17559233]; XBP1 (IntAct) [PMID 17559233].